Organism: Homo sapiens
Source: ChEA3 tissue library, breast
Content: genes co-expressed with the factor in samples of this tissue

Co-expressed genes (300):
ZNF324 ZNF497 TRIM28 OGFOD2 ZNF446 ZNF646 TBL3 RP11-259G18.1 BRAT1 MYBBP1A GMEB2 HCRTR1 FIZ1 AL365181.1 ZNF786 ZNF837 XRCC3 KMT5C C20orf204 ZNF629 TIGD5 CFAP410 SLC35E1P1 BUB1B-PAK6 PCDHA12
TRMT61A GJD3 SMARCD1 THAP4 ZNF48 CCNF POLD1 RPL7AP65 CDRT15P1 NSMF PDX1 COX11P1 KLHL22 RP11-261B23.1 MBLAC1 THOP1 WDR24 RP11-73M18.11 DHX37 PEX16 ALX3 KLHL18 CRIPTOP7 LRRC14 THAP7
NTMT1 PYCR3 IGHVII-31-1 CTD-2192J16.20 OR2W5 NOC2L DDX54 DUX4L25 TP73 RP11-468E2.6 RPUSD1 UBQLN4P1 TCEA1P3 ZNF784 ZNF79 HAND1 PPAN-P2RY11 PPM1G TBC1D3P6 RP11-85L21.5 ABT1P1 AHCYP4 RP11-31H15.2 ASCL5 GRIN3A
AP000457.2 HPS6 CLPB RP11-357G3.1 GFER RP11-453D16.1 GEMIN2P1 PAWRP1 DUX4L12 EEF1DP8 POU5F1P2 AC018641.7 TRMT112P7 ZNF653 RP11-64C12.9 Z84721.4 TEKTIP1 UBA52P5 IPPKP1 DNAJC19P2 OR9G9 CHCHD2P8 VGLL2 RFKP1 GGN
H2ACP1 CSTP1 ERCC2 PHETA1 RP11-359P18.8 AZIN2 ZFYVE9P2 GS1-388B5.5 RP11-467H10.1 CTU2 SLC47A1P1 AC092568.1 RP11-368M16.5 SNX18P27 OR6C3 CDAN1 SRIP1 RP11-332G1.1 OR1L8 SPATA3 FBXL19 RP11-260A9.1 FZR1 LLGL1 CTD-2509G16.1
AP000350.7 RPS12P27 MARK2P14 RP11-5P18.11 RP11-670N15.2 PIK3R5 KRTAP23-1 OR13C6P RP5-1025A1.2 LL0XNC01-116E7.1 RP11-34H11.3 CTC-281F24.5 E4F1 ZNF740 H2BC14 H2AZP1 ZBTB45 CICP16 OR7G1 CCKAR PEX10 IGHVII-30-1 CDK2AP2P2 TYSND1 ENTR1P2
RP11-314A15.2 MTND1P26 CEACAMP3 BRF1 OR1M4P ZNF574 RP11-467D10.2 DRG2 RP13-608F4.5 MTCO2P24 UFSP1 INTS5 OR10G3 SPHKAP RPS5 NPFF ZSWIM8 SLC26A1 RP11-59K5.1 MTCO1P51 REG3A RP11-793H13.10 IPO4 DUX4 JMJD4
ZNF777 PRLHR AC006499.3 PPP5C GS1-388B5.4 RNF216 IGLV3-30 ARMC6 DNASE1L2 SAPCD2P2 RP11-218C23.1 RP11-1277A3.2 RCE1 TELO2 RP5-879K22.1 TNP1 ZNF205 PPP1R26 TMEM247 NACC1 RITA1 FMO8P SGCZ EEF1GP7 SAPCD2
DND1P1 PCDHA2 PRMT1 OR5M12P EDC4 CTD-3138B18.4 RP5-1119A7.11 IRF2BP1 HASPIN RBBP8NL RAB26 SLC25A10 COX19 IGLCOR22-2 SALL4P5 TARBP2 SPMIP10 RP4-657M3.2 TNIP2 GPS2P2 ITGB7 AP001258.5 CNNM3 TREHP1 SLC4A2
IGHV3-30-2 LIG1 INTS1 DIPK1B ARMC5 NELFB TRBVB RTL10 POLRMT LRRC8E OR2G6 ZNF687 OR2S1P ASPSCR1 RNF31 FBXO41 IFT70A OR2G2 RP11-812E19.5 WI2-2334D6.1 RP11-340I6.4 MUL1 NAGPA ADAP1 CSPG5
HTR6 RP11-326L9.2 SPRN KLK1 RP11-438F14.10 DHX30 RP11-123G9.1 PGAM5 TAF6L RP11-613F7.1 SNAPC4 RP11-379K17.2 MYH7 ADISSP THRAP3P1 ZNF282 DNAJC9 CCDC137 RP11-876N24.1 IFT70B RPS2P28 POLR1B RHBDL3 YJU2 SLC22A2
CCDC85C FAM185A FLAD1 DNAAF5 IFNWP2 ASB16 MZF1 MED22 SPATA2L SLC6A21P CH17-248H7.3 MRM2 NPHP4 VARS2 RP11-751K21.1 CHAF1A SLC27A4 RP1-31B8.1 SURF6 UBE2M TUBA3GP GRWD1 NIPA2P5 PCYT2 BCAT2

Transcription factor: ZNF324B (zinc finger protein 324B)
